Organism: Xenopus tropicalis
Source: Gene Ontology annotations
Aspect: biological process
Evidence codes: IEA electronic annotation; ISS sequence or structural similarity

Genes annotated directly (2):
- hey1 (hes related family bHLH transcription factor with YRPW motif 1): acts upstream of or within, ISS
- wt1 (WT1 transcription factor): acts upstream of or within, ISS; IEA

GO term: glomus development
The progression of the glomus over time from its initial formation until its mature state. The glomus forms from the splanchnic intermediate mesoderm and is the vascularized filtration unit, filtering the blood before it enters the tubules. The glomus is external to the nephron and extends over more than one body segment.
Identifier: GO:0072013
Synonyms: pronephric glomus development
Parent terms: is a animal gross anatomical part developmental process; part of pronephros development
